# cytoskeletal anchor activity (GO:0008093)

Organism: Mus musculus
Source: miEAA, GO Annotations indirect mature

microRNAs (45):
mmu-miR-1188-5p mmu-miR-1264-3p mmu-miR-129-5p mmu-miR-138-5p mmu-miR-139-5p mmu-miR-143-3p mmu-miR-145a-5p mmu-miR-15a-5p mmu-miR-15b-5p mmu-miR-16-5p mmu-miR-17-5p mmu-miR-181a-5p mmu-miR-182-5p mmu-miR-1907 mmu-miR-195a-5p mmu-miR-205-5p mmu-miR-24-3p mmu-miR-26a-5p mmu-miR-29a-3p mmu-miR-29b-3p mmu-miR-29c-3p mmu-miR-3077-3p mmu-miR-3089-5p mmu-miR-31-5p mmu-miR-3102-3p
mmu-miR-3106-5p mmu-miR-322-5p mmu-miR-340-5p mmu-miR-344d-3p mmu-miR-344e-3p mmu-miR-34b-5p mmu-miR-362-5p mmu-miR-410-3p mmu-miR-466b-3p mmu-miR-466c-3p mmu-miR-466l-3p mmu-miR-466p-3p mmu-miR-493-3p mmu-miR-497a-5p mmu-miR-5101 mmu-miR-546 mmu-miR-741-3p mmu-miR-762 mmu-miR-7b-5p mmu-miR-96-5p
